# negative regulation of dendritic spine development

Organism: Gallus gallus
Source: Gene Ontology annotations
Aspect: biological process
Evidence codes: IEA electronic annotation; ISS sequence or structural similarity

Any process that decreases the rate, frequency, or extent of dendritic spine development, the process whose specific outcome is the progression of the dendritic spine over time, from its formation to the mature structure.

Genes annotated directly (1):
- PTPRS (protein tyrosine phosphatase, receptor type S): involved in, IEA; ISS

Further genes annotated to more specific terms (1):
- NGEF (neuronal guanine nucleotide exchange factor)

Identifier: GO:0061000
Parent terms: is a negative regulation of developmental process; is a regulation of dendritic spine development
Regulates: negatively regulates dendritic spine development
Child terms with annotated genes: negative regulation of dendritic spine morphogenesis (1)
